TLX1 (T cell leukemia homeobox 1)
Homo sapiens, ChEA3, ARCHS4 co-expression library

Content: the 300 genes whose expression follows the factor's most closely across public RNA-seq samples

Co-expressed genes (300):
ABCD1P5 TBCAP3 CBX3P9 PRKACG FGF6 RRM2P2 FTH1P23 FTH1P10 OR10J3 PTENP1 ATP5MC1P3 RPL6P27 RPL38 PTCHD3 FGF21 HMGA1P3 DHH IL22RA2 PMS2 COX5AP2 TUBB1P2 MOS CBX3P4 PEX12P1 MAGEA11
H2AX AKR1B1P2 RPL6P29 WNT3A KRT18P3 EPO CASP12 HMGA1P8 SERPINA9 ABCC12 EFNA2 IFNL3 HDAC1P1 DPPA2 DTX1 TNXA CNTF MSH4 GML VDAC1P11 VDAC1P1 THPO ATF4P4 MAGEB3 NTN3
TNN CXCR5 FOXL2 RPS7 MAZ WNT1 H3C10 NAP1L4P3 CD40 WNT6 EEF1GP8 FGF16 COX7BP2 KRT18P33 UTF1 ATP5MC1P5 SOCS5P3 CMTM1 RPL35 KRT18P1 NAT2 FOXI1 IRF6 ADRA1B KRT18P48
PMS2P3 KRT18P18 DPPA3P1 CBX3P5 TNFRSF17 GRP RFC3 ABCD1P3 MAGEB1 IFNA7 MCM5 EIF4BP3 PHB2 CBX3P1 AMH MTA1 IHH CCR8 PA2G4P2 LBX1 CARM1 HOXA11 MADCAM1 CASP5 ABCG8
IL19 RBPJP6 XRCC3 COX7BP1 DNAJC5G FOXD3 RPL5P6 ETV2 RPL6P30 TCL1A SLC29A2 SOCS1 RAC3 SRSF2 KLHL15 ATP6V1G2-DDX39B E2F1 PRKAG3 CEBPE CNOT3 MAPK12 KRT18P38 PFKFB1 MEN1 FOXC1
CCL27 ANAPC2 BMF TCL1B SLC22A2 CYP2C19 HK2P1 MAP4K1 NGF DNAJB8 NRG2 PFDN2 XCR1 RAD51B VCX3B TESC CD70 E2F5 TFDP1 SLC22A9 AMER1 TP73 REN ADRA2B TIFA
SMC1A VEGFB TNFSF9 XAB2 MAGEA2B NTF3 HMGA1P1 MAP2K7 PMS2P11 SMARCB1 ZNF711 WNT8A IRS4 HSPD1P1 CYP2D7 KRT18P29 CCR9 TSLP HDAC1 GBP7 FZD9 TRIM28 POU2F2 SPEF1 KMT2B
MYBL2 KRT18P17 GPER1 SORD2P EIF4BP6 HMGA1P2 MDC1 EIF4BP8 RPL6P25 FANCB CCL26 OR7M1P NEIL3 FAM187A SOST BBC3 ABCD1P4 NOX1 IL12A SOD1 RPRM SRM VCX3A MAGEA1 RPL35P1
PKMYT1 CCR3 PRL FGF4 DNAAF19 FTH1P21 RBPJP2 WNT9A TMEM121B HDAC10 GNGT2 KDM5C ERCC2 SMARCA4 VHL CDK16 ADRA1D UBE2I TRAF6P1 COX5A MAP2K2 SSX1 LIG1 ZNF703 RUVBL1
TRIP13 SMO GYS2 BCL2 MAGEC2 CD22 ADRA2C CALML6 MAPK11 MSNP1 NF1P9 CCR10 CIRBP GPI EXO1 CACNG6 TYMS SAFB CCT5P2 CSNK2B DVL2 ZNF385B BCOR CCNE1 PIDD1
RPL6P2 CRTC2 EBF4 ELK1 FANCA RASAL1 FGF20 PYGO2 RAD23B MAP2K5 ESRRB HSPD1P10 RPS6KB2 FANCE SIRT4 GSC IRAK1 LAMB4 GAPDH ASB13 GSK3A RAD18 VEGFD CLEC18B CDKN2C
TRRAP PLK4 XRCC2 FADD WNT10A PUS1 FBXO5 ATP5MK PIN1 HOXD13 TCF3 CCL11 USF2 VGLL4 PSMG1 HOXC4 PCNA RBM10 WNT11 TMEM132E RACGAP1 NR1I2 AIFM1 RPL5P11 FGF11
